# increased hemolymphoid system tumor incidence

Organism: Mus musculus (genes given as human orthologs)
Source: Harmonizome dataset MPO Gene-Phenotype Associations
Set type: phenotype
Association: gene-phenotype associations from phenotyping studies of knockout mice
Measurement: association by various assays depending on phenotype

greater than the expected number of tumors originating in the hemolymphoid system in a given population in a given time period (Mammalian Phenotype Ontology, MP_0010296)

Genes (161):
AIRE, ALOX15, ANXA7, APEX1, ARID4A, ASXL1, ATAD5, ATM, AURKA, BAD, BCL2, BECN1, BIN3, BLM, BLNK, BMF, BRCA1, BRCA2, BUB1, BUB1B, CDC20, CDKN1A, CDKN2A, CDKN2C, CEBPA,
CHD2, CHFR, COP1, CREBBP, CTSG, CUL9, DCLRE1A, DKC1, DNA2, E2F1, EAF2, EGR1, EPM2A, ESR2, ETV6, EXO1, FASLG, FBXO4, FEN1, FHIT, FLCN, FLI1, FLT3, GPX7, H2AX,
HACE1, HIC1, HMGA1, HR, HTATIP2, IFNG, IGHM, IKZF1, IKZF3, ING1, ING2, INPP5D, IRF1, IRF8, JAK2, KITLG, KMT2A, KRAS, LIG1, LIG4, LZTS1, MCM2, MCM4, MDM2, MET,
MGMT, MLH1, MSH2, MSH6, MTF1, MTSS1, MTUS1, MUS81, MYC, MYH14, MZF1, NBN, NCOA3, NDRG1, NF1, NF2, NME1, PDCD4, PER2, PINX1, PLK1, PML, PMS2, POLD1, POLE,
POLG, PRDM2, PRDX1, PRF1, PRKDC, PTCH1, PTEN, RAD50, RASSF1, RASSF5, RBBP8, RC3H1, RECQL4, RIGI, RINT1, RNF8, ROBO1, RPA1, RUNX1, S100A4, SAMD9L, SAV1, SIPA1, SIRT2, SKI,
SKIL, SLC29A3, SMAP1, SMG1, SMURF2, SOAT1, SOD2, SPI1, SPTBN1, SRPX, SSBP2, STAG1, STK4, SUV39H1, SUV39H2, TCF3, TERC, TET2, TGFBI, TMPRSS11D, TNFRSF13B, TNK1, TP53, TP53BP1, TP53BP2,
TP63, TP73, TPX2, TRIM62, TUSC2, UIMC1, UNG, USP44, WWOX, XRCC6, ZEB1

Link: http://www.informatics.jax.org/searches/Phat.cgi?id=MP:0010296
